Organism: Homo sapiens
Source: miEAA, NPInter mature

microRNAs (42):
hsa-miR-103a-2-5p, hsa-miR-1251-5p, hsa-miR-138-2-3p, hsa-miR-142-3p, hsa-miR-154-3p, hsa-miR-15b-5p, hsa-miR-16-1-3p, hsa-miR-185-3p, hsa-miR-190b-5p, hsa-miR-195-3p, hsa-miR-205-5p, hsa-miR-212-5p, hsa-miR-216a-3p, hsa-miR-218-1-3p, hsa-miR-29a-5p, hsa-miR-29b-2-5p, hsa-miR-302b-3p, hsa-miR-302d-3p, hsa-miR-335-3p, hsa-miR-342-3p, hsa-miR-34a-3p, hsa-miR-34c-5p, hsa-miR-3529-5p, hsa-miR-372-3p, hsa-miR-379-3p,
hsa-miR-424-5p, hsa-miR-425-5p, hsa-miR-4306, hsa-miR-431-5p, hsa-miR-449a, hsa-miR-449b-3p, hsa-miR-4644, hsa-miR-488-3p, hsa-miR-493-5p, hsa-miR-497-3p, hsa-miR-503-3p, hsa-miR-520e-3p, hsa-miR-5590-3p, hsa-miR-6504-3p, hsa-miR-6835-3p, hsa-miR-7-2-3p, hsa-miR-877-3p

microRNA set: AC064872.1
